Organism: Homo sapiens
Source: Harmonizome dataset GO Biological Process Annotations 2015
Set type: biological process

Genes (33):
- TGFB2 (transforming growth factor beta 2)
- TBX1 (T-box transcription factor 1)
- NKX2-5 (NK2 homeobox 5)
- TBXT (T-box transcription factor T)
- NIPBL (NIPBL cohesin loading factor)
- MYBPC3 (myosin binding protein C3)
- KAT6A (lysine acetyltransferase 6A)
- DCHS1 (dachsous cadherin-related 1)
- GAA (alpha glucosidase)
- HTR2B (5-hydroxytryptamine receptor 2B)
- TH (tyrosine hydroxylase)
- DLC1 (DLC1 Rho GTPase activating protein)
- ZMIZ1 (zinc finger MIZ-type containing 1)
- KDM6A (lysine demethylase 6A)
- SLC8A1 (solute carrier family 8 member A1)
- ALDH1A2 (aldehyde dehydrogenase 1 family member A2)
- PTCH1 (patched 1)
- COL2A1 (collagen type II alpha 1 chain)
- COL5A1 (collagen type V alpha 1 chain)
- FKBP1A (FKBP prolyl isomerase 1A)
- INSR (insulin receptor)
- HAND2 (heart and neural crest derivatives expressed 2)
- EPHB4 (EPH receptor B4)
- CHD7 (chromodomain helicase DNA binding protein 7)
- FAT4 (FAT atypical cadherin 4)
- PTK2 (protein tyrosine kinase 2)
- BAZ1B (bromodomain adjacent to zinc finger domain 1B)
- TAB1 (TGF-beta activated kinase 1 (MAP3K7) binding protein 1)
- MRTFB (myocardin related transcription factor B)
- TGFBR3 (transforming growth factor beta receptor 3)
- CERT1 (ceramide transporter 1)
- VEGFA (vascular endothelial growth factor A)
- LEFTY1 (left-right determination factor 1)

Gene list: heart morphogenesis
The developmental process in which the heart is generated and organized. The heart is a hollow, muscular organ, which, by contracting rhythmically, keeps up the circulation of the blood. (Gene Ontology, GO_0003007)
Link: http://amigo.geneontology.org/amigo/term/GO:0003007
